Organism: Homo sapiens
Source: Enrichr library Enrichr Submissions TF-Gene Coocurrence
Set type: genes that most often occur with a transcription factor in gene lists submitted by users
Resource: http://amp.pharm.mssm.edu/Enrichr

Genes (299):
ABCA1, ACTA2, ACTB, ACTG1, ADAMTS1, ADM, ADRB2, AHNAK, AKAP12, ALDH1A1, ANGPTL4, ANXA1, ANXA2, ANXA3, ANXA5, APOE, APP, ARC, ARRDC3, ATF3, ATF4, ATP1B1, AURKB, B2M, BASP1,
BCL3, BCL6, BHLHE40, BTG1, BTG2, C3, CA2, CAV1, CCL2, CCL5, CCN1, CCN2, CCNA2, CCND1, CCND2, CCNL1, CD14, CD36, CD44, CD55, CD74, CD83, CD9, CDK1, CDKN1A,
CEBPA, CEBPB, CEBPD, CITED2, CKB, CLU, COL1A1, COL1A2, COL3A1, COL4A1, COLEC11, CRIP1, CRYAB, CSRNP1, CSTB, CTDSP2, CTSB, CTSD, CTSS, CXCL1, CXCL10, CXCL12, CXCL2, CXCL8, CXCR4,
CYP1B1, DCN, DDIT3, DDIT4, DDR2, DHRS3, DLC1, DNAJB1, DPYSL2, DUSP1, DUSP2, DUSP4, DUSP5, DUSP6, EDN1, EGR1, EGR2, EGR3, EMP1, ENC1, EPAS1, ERRFI1, ETS1, ETS2, F3,
FABP5, FHL2, FN1, FOSB, FOSL1, FOSL2, FTH1, G0S2, GADD45A, GADD45B, GADD45G, GBP2, GDF15, GEM, GJA1, GLUL, GPNMB, GPX3, GRN, GSN, H1-2, HBEGF, HERPUD1, HES1, HIF1A,
HMGCS1, HMOX1, HOOK2, HSP90AA1, HSPA1A, HSPA5, HSPA8, HSPB1, HSPH1, HTRA1, ICAM1, ID1, ID2, ID3, IER2, IER3, IER5, IFI30, IFIT1, IFIT2, IFIT3, IFITM1, IFITM2, IFITM3, IGFBP2,
IGFBP3, IGFBP4, IGFBP5, IL1B, IL6, INSIG1, IRF1, IRF8, IRS2, ISG15, ISG20, ITM2C, JUN, JUNB, JUND, KCTD12, KLF10, KLF2, KLF4, KLF6, KLF9, KRT18, LCN2, LCP1, LDHA,
LDLR, LGALS1, LGALS3, LGALS3BP, LGMN, LITAF, LMNA, LPL, LRIG1, MAFB, MAFF, MAP3K8, MCL1, MGP, MKI67, MMP2, MMP9, MT2A, MYC, NAMPT, NCOA3, NDRG1, NFIL3, NFKBIA, NFKBIZ,
NR4A1, NR4A2, NR4A3, NUPR1, ODC1, PDK4, PER1, PFKFB3, PHLDA1, PIM1, PLAC8, PLAU, PLAUR, PLIN2, PLK2, PLPP3, PMAIP1, PPP1R15A, PRNP, PRSS23, PSAP, PTGER4, PTGS2, PTP4A3, PXDN,
RASD1, RGCC, RGS1, RGS16, RGS2, RHOB, RND3, RRM2, S100A10, S100A11, S100A4, S100A6, S100A8, S100A9, SAT1, SDC4, SELENOP, SERPINB8, SERPINE1, SERPINE2, SERPINH1, SGK1, SIK1, SLC2A1, SLC2A3,
SLC38A2, SLC7A11, SLC7A5, SMAD3, SMAD7, SMIM29, SOCS2, SOCS3, SOX4, SOX9, SPARC, SPP1, SPRY2, SQSTM1, STAT1, STAT3, TAGLN, TAGLN2, TFRC, TGFBI, TGM2, THBD, THBS1, TIMP1, TIMP2,
TIMP3, TINAGL1, TIPARP, TNC, TNFAIP3, TNFRSF12A, TOB1, TOP2A, TRIB1, TSC22D1, TSC22D3, TUBA1A, TUBB2A, TUBB6, TXNIP, UBC, VCAN, VEGFA, VIM, VSIG2, XBP1, ZFP36, ZFP36L1, ZFP36L2

Set: FOS
